hereditary angioedema 5
Rattus norvegicus, Rat Genome Database disease ontology annotations

A hereditary angioedema that is characterized by localized and self-limiting edema of the subcutaneous or submucosal tissue due to an episodic increase in vascular permeability and that has material basis in heterozygous mutation in the ANGPT1 gene on chromosome 8q23.1.

Identifier: DOID:0061391
Synonyms: ANGPT1-related condition; HAE5
Parent terms: is a hereditary angioedema
Evidence codes: ISO sequence orthology

Genes annotated directly (1):
- Angpt1 (angiopoietin 1): ISO from OMIM; ISO from ClinVar PMID:25741868
